membrane depolarization
Danio rerio, Gene Ontology annotations

The process in which membrane potential decreases with respect to its steady-state potential, usually from negative potential to a more positive potential. For example, the initial depolarization during the rising phase of an action potential is in the direction from the negative steady-state resting potential towards the positive membrane potential that will be the peak of the action potential.

Identifier: GO:0051899
Parent terms: is a regulation of membrane potential
Child terms with annotated genes: membrane depolarization during action potential (5)
Aspect: biological process
Evidence codes: IBA biological aspect of ancestor

Genes annotated directly: involved in, IBA (12):
chrna1, chrna10a, chrna10b, chrna2b, chrna4a, chrna9a, chrna9b, chrnb2, chrnb4, chrnb5a, chrne, chrng

Further genes annotated to more specific terms (5):
scn8ab scn12aa scn4aa scn4ab cacna1fa
